Organism: Homo sapiens
Source: Harmonizome dataset COSMIC Cell Line Gene Mutation Profiles
Set type: cell line
Association: gene-cell line associations by mutation of gene in cell line
Measurement: gene mutation by data aggregation

Genes (280):
COL14A1, VIL1, OR10K1, CRY2, GNPAT, ST8SIA2, CAMK2D, MLF2, SLC39A4, ARMCX2, RHPN2, NALCN, ZCCHC13, CASC3, MUC12, CSMD3, PAPPA2, COL1A2, JARID2, DOCK8, FAM90A20, PINK1, EFL1, CLCNKB, EFCAB6,
BEGAIN, KRT14, ROCK1, CCBE1, TIE1, TRIM54, EPB41L4A, ZFP82, ANK3, OSBPL7, NUP85, FOXO1, ANGPT4, TRIOBP, TDRD7, ZNF680, GGT5, ZFP37, SPEN, SLIT1, IL21R, NOB1, CRIPAK, TRIM49, ACO2,
HCLS1, ZNF43, TRERF1, HMGCR, CC2D2B, GNL2, ITPR1, JOSD2, AKAP5, OAS3, MINPP1, DCAF15, GABRA5, LCT, CFAP44, METTL25B, CYP2A7, FAM110C, AK1, ARHGEF17, HERC6, LYAR, MAGEE1, BTBD1, XPR1,
SLC22A14, LRFN3, ZNF790, ATG9B, MYO7B, MRPL52, PLEKHG7, MEP1A, DCAF5, HNMT, ZNF91, UFL1, PCDHGA6, RELN, ITSN1, FRAS1, TLL1, NEB, RFLNA, OR4C46, ANKRD30B, PHRF1, DGCR8, LAMB4, TLE4,
ZNF708, FAM149B1, ZNF138, FAM133A, LRP12, PHF1, ZNF521, DNAH8, CUBN, ALOX5, NWD2, CUX1, CYP11B2, CDC27, ARHGEF4, NIN, CEACAM5, ZBTB17, CLCA4, MDM4, CYP2B6, ARHGAP21, CAPN1, SLC6A4, SLC34A2,
TDRD5, TP53INP2, EIF2B1, TGOLN2, CAMK2B, DGCR2, SPHKAP, SPTBN4, PARP4, CARMIL1, SMC6, ULK3, DMXL2, SPTB, RGS22, PLB1, ASS1, PROKR1, LY6H, ADGRV1, TMEM145, RAB40C, MEGF8, FUZ, EPB41L3,
PCDHB11, ENTR1, LLGL2, WFDC13, FBN2, POT1, CNOT12, MS4A8, KIAA1671, TCF20, MON1B, SLX4, TPPP3, GSS, PGPEP1L, AHNAK2, TMEM86B, HELZ2, ZNF710, PLAC8L1, CBR3, TP53, LY9, COL9A1, CNTNAP2,
SPI1, LCN2, ARAP2, IGSF9, F9, DELE1, ADAMTS17, PLK3, ADCY3, ARHGAP19, TBC1D20, TMEM116, ABCC4, MUC6, NRBP1, TRPM3, TNIK, RAD51AP2, ZNF225, MUC4, USH2A, OR6T1, DAB2, MYO15A, ADGRG7,
COMP, BIRC6, OR4S2, ICAM5, PKHD1, DDX52, CCPG1, KRTAP10-3, TCEANC, GABRR2, MINDY3, BMP1, IL17C, TNXB, CLIP2, IGSF3, UNC5CL, PHTF2, CIMAP1C, PIK3CD, MARK4, OR10H2, VPS13B, ICE1, PRKAG2,
SEMG1, PC, OR5D14, DROSHA, EHBP1L1, TMEM43, WDFY4, CYP4V2, KRT80, ANKRD52, COMMD2, TRIP12, OR11G2, ABCA12, PITPNM1, CHIT1, KIF21A, NUDT12, KLHL8, LHX4, GZMK, TUBGCP6, EPPK1, MX2, GRAMD4,
DFFB, GABBR2, DTD1, POLD1, PLTP, DEFA4, OR2AE1, FGG, MRTFB, BNC1, UBIAD1, MUC16, ZFYVE26, PDCD1LG2, KIF17, PDE7B, TTC31, IQGAP3, UBR1, LOXHD1, ADCY8, DDX49, MPHOSPH10, ADAMTS5, HBS1L,
STAP1, PAK1, RASGEF1C, GLI2, SUZ12

Gene list: EW-1
